Organism: Homo sapiens
Source: CellMarker 2.0
Tissue: Milk
Condition: normal

Marker genes (2):
- PTN (pleiotrophin): experiment (PMID 35377806)
- SERPINH1 (serpin family H member 1): experiment (PMID 35377806)

Cell type: Fibroblast, Milk
Cell Ontology: CL:0000057
Papers: Cellular and transcriptional diversity over the course of human lactation. Proceedings of the National Academy of Sciences of the United States of America 2022 (PMID 35377806)
